# GOBP_POSITIVE_REGULATION_OF_GRANULOCYTE_MACROPHAGE_COLONY_STIMULATING_FACTOR_PRODUCTION

Organism: Mus musculus
Source: MSigDB 2026.2.Mm, GO biological process

positive regulation of granulocyte macrophage colony-stimulating factor production

Members (13):
- Il23a (interleukin 23, alpha subunit p19)
- Fcer1a (Fc receptor, IgE, high affinity I, alpha polypeptide)
- Il17d (interleukin 17D)
- Ighe (Immunoglobulin heavy constant epsilon)
- Il12b (interleukin 12b)
- Il18 (interleukin 18)
- Tlr9 (toll-like receptor 9)
- Card9 (caspase recruitment domain family, member 9)
- Rigi (RNA sensor RIG-I)
- Camp (cathelicidin antimicrobial peptide)
- Syk (spleen tyrosine kinase)
- Il1b (interleukin 1 beta)
- Isl1 (ISL1 transcription factor, LIM/homeodomain)

Exact source: GO:0032725
